Organism: Dictyostelium discoideum
Source: Gene Ontology annotations
Aspect: cellular component
Evidence codes: IBA biological aspect of ancestor; IEA electronic annotation

Genes annotated directly (1):
- cdc40 (WD40 repeat-containing protein): part of, IEA; IBA

Genes annotated directly: part of, IBA (39):
- prpf8 (Mov34/MPN/PAD-1 domain-containing protein)
- sf3a1 (SWAP/Surp domain-containing protein)
- plrg1 (WD40 repeat-containing protein)
- isy1 (ISY1-like protein)
- cypE (cyclophilin-type peptidylprolyl cis-trans isomerase)
- syf2 (hypothetical protein)
- sf3a2 (U1-type zinc finger-containing protein)
- DDB_G0267796 (initiation factor eIF-4 gamma middle domain-containing protein)
- lsm7 (LSM domain-containing protein)
- DDB_G0282087 (hypothetical protein)
- cwc15-2 (hypothetical protein)
- tifA (DEAD/DEAH box helicase domain-containing protein)
- helB2 (DEAD/DEAH box helicase)
- DDB_G0290877 (hypothetical protein)
- dhx8 (DEAD/DEAH box helicase)
- dhx16 (DEAD/DEAH box helicase)
- sf3b2 (PSP proline-rich domain-containing protein)
- dhx35 (DEAD/DEAH box helicase)
- snrpG (LSM domain-containing protein)
- prpf6 (PRP1 splicing factor domain-containing protein)
- phf5a (PHD finger-like domain-containing protein 5A)
- snrpD1 (LSM domain-containing protein)
- sf3b1 (HEAT repeat-containing protein)
- snrpD2 (LSM domain-containing protein)
- snrpb (LSM domain-containing protein)
- ppil3 (cyclophilin-type peptidylprolyl cis-trans isomerase)
- DDB_G0289453 (LSM domain-containing protein)
- ppil2 (Ubox domain-containing protein)
- aqr (hypothetical protein)
- morg1 (WD40 repeat-containing protein)
- DDB_G0292464 (DiGeorge syndrome critical region 14-like protein)
- DDB_G0268358 (cyclophilin-type peptidylprolyl cis-trans isomerase)
- snrpD3 (LSM domain-containing protein)
- spf27 (spliceosome-associated protein)
- wdr57 (WD40 repeat-containing protein)
- lsm3 (LSM domain-containing protein)
- cwc15-1 (hypothetical protein)
- snrpF (LSM domain-containing protein)
- DDB_G0294559 (RNA recognition motif-containing protein RRM)

Further genes annotated to more specific terms (7):
DDB_G0274995, eftud2, DDB_G0290649, DDB_G0278819, cwc2, xab2, DDB_G0271014

GO term: catalytic step 2 spliceosome
A spliceosomal complex that contains three snRNPs, including U5, bound to a splicing intermediate in which the first catalytic cleavage of the 5' splice site has occurred. The precise subunit composition differs significantly from that of the catalytic step 1, or activated, spliceosome, and includes many proteins in addition to those found in the associated snRNPs.
Identifier: GO:0071013
Parent terms: is a spliceosomal complex; is a catalytic complex
Child terms with annotated genes: U2-type catalytic step 2 spliceosome (8)
